# protein maturation (GO:0051604)

Organism: Mus musculus
Source: miEAA, GO Annotations indirect mature

microRNAs (63):
mmu-miR-103-3p mmu-miR-107-3p mmu-miR-1187 mmu-miR-1198-5p mmu-miR-129-1-3p mmu-miR-129-2-3p mmu-miR-133a-3p mmu-miR-149-5p mmu-miR-155-5p mmu-miR-181b-5p mmu-miR-1896 mmu-miR-1904 mmu-miR-1906 mmu-miR-19b-3p mmu-miR-1b-5p mmu-miR-223-3p mmu-miR-23a-5p mmu-miR-24-3p mmu-miR-297a-5p mmu-miR-297b-3p mmu-miR-297b-5p mmu-miR-297c-5p mmu-miR-3064-5p mmu-miR-3085-3p mmu-miR-3095-5p
mmu-miR-3098-3p mmu-miR-3102-3p mmu-miR-342-3p mmu-miR-3471 mmu-miR-3473c mmu-miR-3473d mmu-miR-377-3p mmu-miR-381-3p mmu-miR-384-3p mmu-miR-425-5p mmu-miR-434-3p mmu-miR-466a-3p mmu-miR-466a-5p mmu-miR-466b-3p mmu-miR-466c-3p mmu-miR-466d-3p mmu-miR-466d-5p mmu-miR-466e-3p mmu-miR-466e-5p mmu-miR-466i-5p mmu-miR-466k mmu-miR-466l-5p mmu-miR-466m-3p mmu-miR-466o-3p mmu-miR-466p-3p
mmu-miR-466p-5p mmu-miR-467g mmu-miR-503-5p mmu-miR-511-3p mmu-miR-5113 mmu-miR-5119 mmu-miR-539-3p mmu-miR-674-5p mmu-miR-684 mmu-miR-706 mmu-miR-7a-5p mmu-miR-7b-5p mmu-miR-9-5p
